Intermembrane Lipid Transfer (GO:0120009)
Homo sapiens, Enrichr library GO Biological Process 2026

Set type: genes annotated to a Gene Ontology biological process
Resource: http://www.geneontology.org/

Genes (18):
- BLTP3B (bridge-like lipid transfer protein family member 3B)
- OSBPL5 (oxysterol binding protein like 5)
- VPS13A (vacuolar protein sorting 13 homolog A)
- VPS13D (vacuolar protein sorting 13 homolog D)
- GLTPD2 (glycolipid transfer protein domain containing 2)
- VAT1 (vesicle amine transport 1)
- BLTP1 (bridge-like lipid transfer protein family member 1)
- CERT1 (ceramide transporter 1)
- CPTP (ceramide-1-phosphate transfer protein)
- OSBPL8 (oxysterol binding protein like 8)
- TTPA (alpha tocopherol transfer protein)
- OSBPL6 (oxysterol binding protein like 6)
- STARD7 (StAR related lipid transfer domain containing 7)
- NME4 (NME/NM23 nucleoside diphosphate kinase 4)
- ESYT1 (extended synaptotagmin 1)
- VPS13C (vacuolar protein sorting 13 homolog C)
- GLTP (glycolipid transfer protein)
- PLEKHA8 (pleckstrin homology domain containing A8)
